Joubert syndrome with orofaciodigital defect
Rattus norvegicus, Rat Genome Database disease ontology annotations

A Joubert syndrome that is characterized by orofaciodigital defect.

Identifier: DOID:0060376
Synonyms: OFD6; OFDS VI; oral-facial-digital syndrome, type 6; Oral-Facial-Digital Syndrome, Type VI; Orofaciodigital syndrome 6; OROFACIODIGITAL SYNDROME TYPE 6
Parent terms: is a Joubert syndrome; is a orofaciodigital syndrome
Evidence codes: ISO sequence orthology

Genes annotated directly (1):
- Cplane1 (ciliogenesis and planar polarity effector complex subunit 1): ISO from CTD; ISO from OMIM; ISO from ClinVar PMID:10488899; 1 more
